abnormal operant conditioning behavior
Mus musculus, Mouse Genome Informatics, Mammalian Phenotype annotations of single-gene genotypes

anomaly in the operant conditioning system refers to abnormalities in scheduled controlled behavior; behavioral assessment occurs in an automated chamber where responses are reinforced with food

Identifier: MP:0002803
Synonyms: abnormal operant conditioning behaviour; operant conditional abnormalities
Parent terms: is a abnormal associative learning

Genes whose perturbation gives this phenotype (13):
- Ctnnb1 (catenin beta 1): Ctnnb1<Bfc>/Ctnnb1<+> PMID:24614104
- Drd1 (dopamine receptor D1): Drd1<tm1.1(IL2RA/Venus)Koba>/Drd1<+> PMID:22356538
- Drd2 (dopamine receptor D2): Drd2<tm1Low>/Drd2<tm1Low> PMID:15061865
- Dtnbp1 (dystrobrevin binding protein 1): Dtnbp1<sdy>/Dtnbp1<sdy> PMID:23261874
- Gabrb1 (gamma-aminobutyric acid type A receptor subunit beta 1): Gabrb1<m1Qnma>/Gabrb1<+> PMID:24281383
- Ghsr (growth hormone secretagogue receptor): Ghsr<tm1Mws>/Ghsr<tm1Mws> PMID:19633195
- Git1 (GIT ArfGAP 1): Git1<tm1Bcb>/Git1<tm1Bcb> PMID:20043896
- Gprin3 (GPRIN family member 3): Gprin3<em1Sns>/Gprin3<em1Sns> PMID:31363062
- Grin2b (glutamate receptor, ionotropic, NMDA2B (epsilon 2)): Grin2b<tm1.1Nhk>/Grin2b<tm1.1Nhk> PMID:23201971
- Hdac4 (histone deacetylase 4): Hdac4<em1Hcu>/Hdac4<+> PMID:27884425; Hdac4<em1Hcu>/Hdac4<em1Hcu> PMID:32153359
- Htr1b (5-hydroxytryptamine (serotonin) receptor 1B): Htr1b<tm1Rhn>/Htr1b<tm1Rhn> PMID:12742250
- Oprm1 (opioid receptor, mu 1): Oprm1<tm1Jep>/Oprm1<tm1Jep> PMID:15355329; Oprm1<tm1Jep>/Oprm1<+> PMID:15355329
- Pomc (pro-opiomelanocortin-alpha): Pomc<tm1Low>/Pomc<tm1Low> PMID:9726280
